# HSPA7 (heat shock protein family A (Hsp70) member 7 (pseudogene))

Organism: Homo sapiens
Source: LncTarD

Negatively regulated targets (1):
- MIR223 (microRNA 223): Atherosclerosis, sponge, cell migration(+);inflammatory response(+); PMID 34857901
